# Mouse 43 Vip

Organism: Mus musculus
Source: Enrichr library Allen Brain Atlas 10x scRNA 2021
Set type: marker genes of a cell type
Resource: https://portal.brain-map.org/

Up-regulated or higher (11):
- Mir670hg (MIR670 host gene (non-protein coding))
- Cbln2 (cerebellin 2 precursor protein)
- Vstm2l (V-set and transmembrane domain containing 2-like)
- Socs2 (suppressor of cytokine signaling 2)
- Enho (energy homeostasis associated)
- Adra1b (adrenergic receptor, alpha 1b)
- Fam3c (FAM3 metabolism regulating signaling molecule C)
- Rgs8 (regulator of G-protein signaling 8)
- Csdc2 (cold shock domain containing C2, RNA binding)
- Ptprz1 (protein tyrosine phosphatase receptor type Z, polypeptide 1)
- Ano4 (anoctamin 4)

Down-regulated or lower (137):
- Bsn (bassoon)
- Arhgef9 (CDC42 guanine nucleotide exchange factor 9)
- Uchl1 (ubiquitin carboxy-terminal hydrolase L1)
- Kcnma1 (potassium large conductance calcium-activated channel, subfamily M, alpha member 1)
- Syt4 (synaptotagmin IV)
- Pcdh17 (protocadherin 17)
- Pianp (PILR alpha associated neural protein)
- Klhl2 (kelch-like 2, Mayven)
- Abr (active BCR-related gene)
- Cers6 (ceramide synthase 6)
- Ppp3cb (protein phosphatase 3, catalytic subunit, beta isoform)
- Tjp1 (tight junction protein 1)
- Stmn2 (stathmin-like 2)
- Mtpn (myotrophin)
- Nrcam (neuronal cell adhesion molecule)
- Spata7 (spermatogenesis associated 7)
- Nckap1 (NCK-associated protein 1)
- Tubb4a (tubulin, beta 4A class IVA)
- Tomm70a (translocase of outer mitochondrial membrane 70A)
- Zmat2 (zinc finger, matrin type 2)
- Pgm2l1 (phosphoglucomutase 2-like 1)
- Rasgef1a (RasGEF domain family, member 1A)
- Cap2 (cyclase associated actin cytoskeleton regulatory protein 2)
- Nalcn (sodium leak channel, non-selective)
- Zfp365 (zinc finger protein 365)
- Cacna2d1 (calcium channel, voltage-dependent, alpha2/delta subunit 1)
- Rbfox2 (RNA binding protein, fox-1 homolog (C. elegans) 2)
- Micu3 (mitochondrial calcium uptake family, member 3)
- Ppp1r9a (protein phosphatase 1, regulatory subunit 9A)
- Mbnl2 (muscleblind like splicing factor 2)
- Tasor (transcription activation suppressor)
- Slc8a1 (solute carrier family 8 (sodium/calcium exchanger), member 1)
- Csmd2 (CUB and Sushi multiple domains 2)
- Scn1b (sodium channel, voltage-gated, type I, beta)
- Trim37 (tripartite motif-containing 37)
- Nedd4l (neural precursor cell expressed, developmentally down-regulated gene 4-like)
- Eno2 (enolase 2, gamma neuronal)
- Rangap1 (RAN GTPase activating protein 1)
- Bbln (bublin coiled coil protein)
- Wdr7 (WD repeat domain 7)
- Camk1d (calcium/calmodulin-dependent protein kinase ID)
- Ywhaq (tyrosine 3-monooxygenase/tryptophan 5-monooxygenase activation protein theta)
- Eef1a2 (eukaryotic translation elongation factor 1 alpha 2)
- Trim9 (tripartite motif-containing 9)
- Ndrg3 (N-myc downstream regulated gene 3)
- Dlg4 (discs large MAGUK scaffold protein 4)
- Fut9 (fucosyltransferase 9)
- Psd3 (pleckstrin and Sec7 domain containing 3)
- Syt16 (synaptotagmin XVI)
- Ogfrl1 (opioid growth factor receptor-like 1)
- Sh3bgrl3 (SH3 domain binding glutamic acid-rich protein-like 3)
- Opcml (opioid binding protein/cell adhesion molecule-like)
- Rbfox1 (RNA binding protein, fox-1 homolog (C. elegans) 1)
- Rgs7 (regulator of G protein signaling 7)
- Dnajc6 (DnaJ heat shock protein family (Hsp40) member C6)
- Gap43 (growth associated protein 43)
- Klf7 (Kruppel-like transcription factor 7 (ubiquitous))
- Pgrmc1 (progesterone receptor membrane component 1)
- Add2 (adducin 2)
- Prickle2 (prickle planar cell polarity protein 2)
- Smim13 (small integral membrane protein 13)
- A830018L16Rik (RIKEN cDNA A830018L16 gene)
- Cdk5r1 (cyclin dependent kinase 5, regulatory subunit 1)
- Gpr158 (G protein-coupled receptor 158)
- Ksr2 (kinase suppressor of ras 2)
- Ncdn (neurochondrin)
- Adgrb1 (adhesion G protein-coupled receptor B1)
- Dock9 (dedicator of cytokinesis 9)
- Map2k4 (mitogen-activated protein kinase kinase 4)
- Sdf2 (stromal cell derived factor 2)
- Tppp (tubulin polymerization promoting protein)
- Ina (internexin neuronal intermediate filament protein, alpha)
- Pak1 (p21 (RAC1) activated kinase 1)
- Rpl37a (ribosomal protein L37a)
- Phactr1 (phosphatase and actin regulator 1)
- Tcf20 (transcription factor 20)
- Cdc50a (cell division cycle 50 P4-ATPase accessory subunit A)
- Astn1 (astrotactin 1)
- Ppp2r2c (protein phosphatase 2, regulatory subunit B, gamma)
- Hecw1 (HECT, C2 and WW domain containing E3 ubiquitin protein ligase 1)
- Agbl4 (ATP/GTP binding protein-like 4)
- Trio (triple functional domain (PTPRF interacting))
- Zfp609 (zinc finger protein 609)
- Srrm3 (serine/arginine repetitive matrix 3)
- Cdr1os (cerebellar degeneration related antigen 1, opposite strand)
- Sipa1l1 (signal-induced proliferation-associated 1 like 1)
- Frrs1l (ferric-chelate reductase 1 like)
- Tuba4a (tubulin, alpha 4A)
- Ralyl (RALY RNA binding protein-like)
- Tubb5 (tubulin, beta 5 class I)
- Septin3 (septin 3)
- Slc4a10 (solute carrier family 4, sodium bicarbonate cotransporter-like, member 10)
- Gls (glutaminase)
- Spin1 (spindlin 1)
- Stxbp5l (syntaxin binding protein 5-like)
- Syt7 (synaptotagmin VII)
- Ensa (endosulfine alpha)
- Chd3 (chromodomain helicase DNA binding protein 3)
- Arl6ip1 (ADP-ribosylation factor-like 6 interacting protein 1)
- Mmp16 (matrix metallopeptidase 16)
- Unc79 (unc-79 homolog)
- Jakmip1 (janus kinase and microtubule interacting protein 1)
- B230209E15Rik (RIKEN cDNA B230209E15 gene)
- Marchf1 (membrane associated ring-CH-type finger 1)
- Itm2c (integral membrane protein 2C)
- Chd9 (chromodomain helicase DNA binding protein 9)
- Sirpa (signal-regulatory protein alpha)
- Actg1 (actin, gamma, cytoplasmic 1)
- Ryr2 (ryanodine receptor 2, cardiac)
- Eid1 (EP300 interacting inhibitor of differentiation 1)
- Samd12 (sterile alpha motif domain containing 12)
- Faim2 (Fas apoptotic inhibitory molecule 2)
- Srcin1 (SRC kinase signaling inhibitor 1)
- Sybu (syntabulin (syntaxin-interacting))
- Rapgef2 (Rap guanine nucleotide exchange factor (GEF) 2)
- Bmerb1 (bMERB domain containing 1)
- Camk2b (calcium/calmodulin-dependent protein kinase II, beta)
- Dlg1 (discs large MAGUK scaffold protein 1)
- Celf5 (CUGBP, Elav-like family member 5)
- Myo5a (myosin VA)
- Ipo8 (importin 8)
- Scn8a (sodium channel, voltage-gated, type VIII, alpha)
- Exoc4 (exocyst complex component 4)
- Gas7 (growth arrest specific 7)
- Dnm1 (dynamin 1)
- Pdxp (pyridoxal (pyridoxine, vitamin B6) phosphatase)
- Tenm4 (teneurin transmembrane protein 4)
- Nav3 (neuron navigator 3)
- Asic2 (acid-sensing ion channel 2)
- Zcchc18 (zinc finger, CCHC domain containing 18)
- Cnih2 (cornichon family AMPA receptor auxiliary protein 2)
- Pbx1 (pre B cell leukemia homeobox 1)
- Usp32 (ubiquitin specific peptidase 32)
- B3galt1 (UDP-Gal:betaGlcNAc beta 1,3-galactosyltransferase, polypeptide 1)
- Stx1b (syntaxin 1B)
- Tmod2 (tropomodulin 2)
- Kansl1 (KAT8 regulatory NSL complex subunit 1)
